Organism: Mus musculus
Source: Alliance of Genome Resources curated wild-type expression
Aspect: anatomical structure

Genes expressed here (2):
- Snca (synuclein, alpha): (TS28, immunohistochemistry) PMID:20079841
- Th (tyrosine hydroxylase): (TS28, immunohistochemistry) PMID:20079841

Structure: sympathetic nerve
Identifier: EMAPA:37958
Parent terms: is a autonomic nerve; part of sympathetic nervous system
